Organism: Candida albicans SC5314
Source: Gene Ontology annotations
Aspect: cellular component
Evidence codes: IBA biological aspect of ancestor

Genes annotated directly: part of, IBA (8):
CAALFM_C306550CA, CAALFM_C600640CA, CAALFM_CR02970CA, CAALFM_C107280CA, CAALFM_CR05560WA, CAALFM_C201490CA, TFB3, CAALFM_C404120CA

Further genes annotated to more specific terms (2):
- CAALFM_C101820CA (TFIIH complex kinase subunit)
- KIN28

GO term: transcription factor TFIIH holo complex
A complex that is capable of kinase activity directed towards the C-terminal Domain (CTD) of the largest subunit of RNA polymerase II and is essential for initiation at RNA polymerase II promoters in vitro. It is composed of the core TFIIH complex and the TFIIK complex.
Identifier: GO:0005675
Synonyms: cyclin-dependent protein kinase activating kinase holoenzyme complex; holo TFIIH complex
Parent terms: is a nuclear cyclin-dependent protein kinase holoenzyme complex; is a carboxy-terminal domain protein kinase complex; is a RNA polymerase II transcription regulator complex; part of RNA polymerase II, holoenzyme
Child terms with annotated genes: transcription factor TFIIK complex (2)
